Compound: ZK CDK
Species: Homo sapiens
Database: DSigDB
Evidence: Therapeutic Target Database

Multitarget (5):
- CDK9 (cyclin dependent kinase 9)
- CDK2 (cyclin dependent kinase 2)
- CDK1 (cyclin dependent kinase 1)
- CDK7 (cyclin dependent kinase 7)
- CDK4 (cyclin dependent kinase 4)

Inhibitor (5):
- CDK1 (cyclin dependent kinase 1)
- CDK2 (cyclin dependent kinase 2)
- CDK4 (cyclin dependent kinase 4)
- CDK7 (cyclin dependent kinase 7)
- CDK9 (cyclin dependent kinase 9)

Drug s (5):
CDK1, CDK2, CDK4, CDK7, CDK9
